SMAD4 (SMAD family member 4)
Homo sapiens, ChEA3 tissue library, upper GI

Content: genes co-expressed with the factor in samples of this tissue

Co-expressed genes (300):
ALMS1, DDX17, PLCG2, CTB-78O21.1, ITGA1, SPTBN1, CLIC4, RIMBP3C, USP9X, LIFR, VPS13C, DST, IFNK, AC006994.1, SHLD2P2, PANK3, MACF1, AP004289.2, TAS2R20, PPP1R12B, NOTCH2, PCDHGA4, TXNIP, RP1-37M3.8, LPP,
AC096921.2, COL12A1, SNRPGP18, FAT3, CSDE1, BIRC6, DUTP7, PDE5A, FREM2, SACS, TAS2R31, AHNAK, ANXA6, PCBP3, NID1, IL6ST, FAT1, GPR52, DMD, HIPK3, MECOM, RP11-430C7.2, CPB2, DSTNP1, ARHGAP5,
BMP2KL, AC073850.6, PHF3, AC013264.1, TAS2R19, LTBP1, RP11-677M14.6, BLTP1, RP11-797J4.1, TAS2R3, RP11-712B9.6, ATP2B4, DOCK11, GLUL, SAMM50P1, RP11-521A24.1, LRP1, USP24, LNPEP, PPEF2, AC109631.1, CHRM2, FBN1, ZC3H12C, MYLK,
RP11-648L3.1, SYNE2, KMT2C, RP11-474L11.5, LAMB2, FRY, NANOGP5, LINC02693, SYNE1, HUWE1, FAT4, PLLP, SPTAN1, RP11-445J14.1, CSRP1, TMEM14EP, USP34, CCND2, SYNPO2, CHL1, SORBS1, CPD, RP11-575G13.2, PTPRG, CHCHD4P5,
SLMAP, RALGAPA1, YBX1P3, TRIM2, DCLK1, OGT, HTR1B, UBR4, AFF4, CYBRD1, PTTG1P1, STARD9, LAMC1, HELZ, AC003989.4, MED13, RP11-258C19.4, HERC1, EIF4B, ATP8A1, MTRNR2L8, PGBDF, H4C4, NSD1, COL4A1,
HMCN1, RP11-177N22.2, STX12, ATF7IP, MARCHF2, PRUNE2, MTR, POM121L14P, EDDM3CP, CLTC, NDUFAF4P4, SMG1, CCKAR, CTD-2566J3.2, ASH1L, PI4KA, TLN1, MCAM, RP11-311B14.1, ATP8A2P2, OSTCP8, IL5, CTNNB1, SH3BGRL2, MED13L,
RP1-179N16.3, PTCH2, CTD-2540L5.9, PIGFP2, KLC1, EPHA6, ANTXR2, SMG1P3, ZNF641, PDS5A, DENND4C, ZBTB44, RNF148, ADAM19, UBQLN3, TRIP12, H1-3, PARD3B, BNIP3P17, TC2N, ACER2, SLC5A3, TMEM47, SSXP10, CNN1,
DOP1A, NWD2, MBNL1, TMX4, AC019070.1, RP4-597J3.1, DOCK1, RP1-315G1.1, AC007790.4, AKT3, RAB39B, AC004945.1, FUT9, MYORG, MTRNR2L6, HMGB3P32, PCDHGA11, CEMIP2, SPCS3, SCML2P2, VPS13D, ARRDC4, MKLN1, PCDHGB3, GPD1L,
LAMA2, SEMA3C, APC, SF3B1, ADGRA2, ARHGEF12, WDFY3, TAGLN, SLC4A4, PCNX1, C7, RBM11, MAP4, MBLAC1, ARHGEF11, LRIG1, EPHA7, TAS2R43, TMTC1, HSPG2, SNPH, NBAS, RP11-351O1.4, FGFBP2, PGM5,
AKAP13, RP11-835E18.4, SLC12A2, BNIP3P10, NDUFB4P6, PTAR1, H4C6, ENAH, TGFBR1, MAMDC2, FLNC, RP11-225N10.3, RP11-829H16.5, CDK5R1, PIK3R1, TGFBR2, PPP1CB, RAPGEF6, H1-4, CEP192, UTRN, SLC18A3, BICRAL, VPS13A, MYH11,
FBXO38, PHACTR2P1, HECTD1, NUFIP2, TAS2R6P, LIPT1P1, H1-5, AC124914.3, ZBTB47, BNIP3P26, FSTL1, RAB11FIP1P1, GS1-165B14.2, KCTD12, PKHD1L1, AC069063.2, ZNF460, TACC1, RP11-196G11.1, C2CD5, COL4A2, A2M, RELN, MTMR4, TM9SF3,
COL4A5, MTND4P20, AC121251.1, RPL21P110, SERINC1, GJA1P1, NDUFB5P2, LYST, BMPR2, RP11-46A10.8, ITGA9, FABP7P1, TIMP3, PDGFRA, AIG1P1, NPNT, NCOA2, SUMO2P8, RP11-345K20.2, MPDZ, ZNF354B, ANK2, MEIS3P2, VPS13B, HMGCS2
